# axonemal microtubule doublet inner sheath

Organism: Macaca mulatta
Source: Gene Ontology annotations
Aspect: cellular component
Evidence codes: IEA electronic annotation

A structural network of microtubule inner proteins (MIPs) located inside the lumens of the A and B tubules of the axonemal microtuble doublet that helps stabilize the doublet microtubule.

Genes annotated directly (2):
- SPACA9 (sperm acrosome associated 9): is active in, IEA
- TSSK6 (testis specific serine kinase 6): is active in, IEA

Further genes annotated to more specific terms (34):
- CFAP107 (cilia and flagella associated protein 107)
- CFAP161 (cilia and flagella associated protein 161)
- CFAP20 (cilia and flagella associated protein 20)
- CFAP210 (cilia and flagella associated protein 210)
- CFAP276 (cilia and flagella associated protein 276)
- CFAP45 (cilia and flagella associated protein 45)
- CFAP52 (cilia and flagella associated protein 52)
- CFAP68 (cilia and flagella associated protein 68)
- CFAP77 (cilia and flagella associated protein 77)
- CFAP90 (cilia and flagella associated protein 90)
- CFAP95 (cilia and flagella associated protein 95)
- CIMIP2A (ciliary microtubule inner protein 2A)
- CIMIP2C (ciliary microtubule inner protein 2C)
- DUSP21 (dual specificity phosphatase 21)
- EFCAB6 (EF-hand calcium binding domain 6)
- EFHB (EF-hand domain family member B)
- EFHC2 (EF-hand domain containing 2)
- ENKUR (enkurin, TRPC channel interacting protein)
- MNS1 (meiosis specific nuclear structural 1)
- NME7 (NME/NM23 family member 7)
- PIERCE1 (piercer of microtubule wall 1)
- PIERCE2 (piercer of microtubule wall 2)
- RIBC1 (RIB43A domain with coiled-coils 1)
- RIBC2 (RIB43A domain with coiled-coils 2)
- SPAG8 (sperm associated antigen 8)
- SPMIP10 (sperm microtubule inner protein 10)
- SPMIP11 (sperm microtubule inner protein 11)
- SPMIP6 (sperm microtubule inner protein 6)
- SPMIP8 (sperm microtubule inner protein 8)
- SPMIP9 (sperm microtubule inner protein 9)
- TEKT2 (tektin 2)
- TEKT3 (tektin 3)
- TEKT5 (tektin 5)
- TEKTIP1 (tektin bundle interacting protein 1)

Identifier: GO:0160110
Parent terms: is a cellular anatomical structure; part of axonemal doublet microtubule
Child terms with annotated genes: axonemal A tubule inner sheath (25); axonemal B tubule inner sheath (9)
